ADAM12
Homo sapiens, miEAA, miRTarBase mature

microRNAs (23):
hsa-miR-1-3p, hsa-miR-1185-5p, hsa-miR-1224-5p, hsa-miR-129-5p, hsa-miR-1304-5p, hsa-miR-135b-5p, hsa-miR-200b-3p, hsa-miR-200c-3p, hsa-miR-218-5p, hsa-miR-29a-3p, hsa-miR-29b-3p, hsa-miR-29c-3p, hsa-miR-30b-3p, hsa-miR-30d-3p, hsa-miR-33a-5p, hsa-miR-33b-5p, hsa-miR-3605-5p, hsa-miR-3679-5p, hsa-miR-3915, hsa-miR-4689, hsa-miR-586, hsa-miR-6858-5p, hsa-miR-8055
